regulation of calcium ion transmembrane transport
Homo sapiens, miEAA, miRPathDB GO Biological process mature

microRNAs (2):
- hsa-miR-196b-5p
- hsa-miR-185-5p
